Organism: Danio rerio
Source: Gene Ontology annotations
Aspect: molecular function
Evidence codes: IEA electronic annotation

Genes annotated directly: enables, IEA (4):
- pnp6 (purine nucleoside phosphorylase 6)
- mtap (methylthioadenosine phosphorylase)
- tymp (thymidine phosphorylase)
- upp1 (uridine phosphorylase 1)

Further genes annotated to more specific terms (44):
art4, gig2d, gig2l, gxylt1a, gxylt1b, lacc1, large1, large2, mphosph8, nampt1, nampt2, nampt3.1, nampt3.2, nampt4.1, parp1, parp10, parp11, parp12a, parp12b, parp142.2, parp14rs1, parp14rs2.1, parp14rs3, parp14rs4, parp2,
parp4, parp6b, parp9, poglut2, prtfdc1a, qtrt1, qtrt2, rxylt1, si:ch211-145b13.6, si:ch211-163c2.3, si:ch211-51i16.1, si:ch73-252i11.1, tiparp, tnksa, tnksb, umps, xxylt1, xylt2, zmp:0000000997

GO term: pentosyltransferase activity
Catalysis of the transfer of a pentosyl group from one compound (donor) to another (acceptor).
Identifier: GO:0016763
Synonyms: transferase activity, transferring pentosyl groups
Parent terms: is a glycosyltransferase activity
Child terms with annotated genes: NAD+ poly-ADP-ribosyltransferase activity (25); orotate phosphoribosyltransferase activity (1); purine-nucleoside phosphorylase activity (3); tRNA-guanosine(34) queuine transglycosylase activity (2); pyrimidine-nucleoside phosphorylase activity (2); xylosyltransferase activity (8); nicotinamide phosphoribosyltransferase activity (5); purine phosphoribosyltransferase activity (1); NAD+-protein mono-ADP-ribosyltransferase activity (10)
